USP2 (Homo sapiens): relations recorded in MSigDB transcription factor motif sets

USP2 has its expression controlled by AR; ATF2; ATF4; ATF6; CEBPA; CREB1; E2F1; E4F1; ESRRA; FOXJ2; FOXO4; HLF; HMGA1; HNF1A; IRF7; JUN; LEF1; MAZ; MECOM; MEF2A; MEIS1; MYB; MYC; MYCN; MYOD1.
USP2 has its expression controlled by NFIL3; NR3C1; PAX4; SMAD4; SP3; STAT1; STAT4; STAT6; TCF12; TCF3; TFAP4; TFDP1; ZEB1; ZIC2.